Organism: Saccharomyces cerevisiae
Source: YeastEnrichr library GO Molecular Function 2018
Set type: genes annotated to a Gene Ontology molecular function

Genes (9):
- COB (cytochrome b)
- COR1 (ubiquinol--cytochrome-c reductase subunit COR1)
- QCR10 (ubiquinol--cytochrome-c reductase subunit 10)
- QCR2 (ubiquinol--cytochrome-c reductase subunit 2)
- QCR6 (ubiquinol--cytochrome-c reductase subunit 6)
- QCR7 (ubiquinol--cytochrome-c reductase subunit 7)
- QCR8 (ubiquinol--cytochrome-c reductase subunit 8)
- QCR9 (ubiquinol--cytochrome-c reductase subunit 9)
- RIP1 (ubiquinol--cytochrome-c reductase catalytic subunit RIP1)

Gene set: ubiquinol-cytochrome-c reductase activity (GO:0008121)
